Organism: Sus scrofa
Source: Gene Ontology annotations
Aspect: molecular function
Evidence codes: IEA electronic annotation

Genes annotated directly (1):
- SIRT4 (sirtuin 4): enables, IEA

GO term: NAD-dependent protein biotinidase activity
Catalysis of the reaction: H2O + N6-biotinyl-L-lysyl-[protein] + NAD+ = 2''-O-biotinyl-ADP-D-ribose + L-lysyl-[protein] + nicotinamide.
Identifier: GO:0106420
Parent terms: is a acyltransferase activity, transferring groups other than amino-acyl groups
